Transcription factor: PAX8 (paired box 8)
Species: Homo sapiens
Database: ChEA3 tissue library, adipose
Content: genes co-expressed with the factor in samples of this tissue

Co-expressed genes (299):
CSPG4P11, CSPG4P10, RP11-100G15.12, SIGLEC11, RP11-231C14.6, PDPK2P, H3P4, BMS1P2, ZC3H10, RP11-23J9.7, OR2A1, GJA9, ZNF839P1, TAS2R12P, CSNK1G1, STPG4, NDP, GUSBP2, RP11-119D9.4, GNRHR, BMS1P4, KRT18P31, RP11-458D21.5, PARGP1, FUT4,
PTCHD3P1, CTD-2547E10.6, H3-7, SPTLC1P1, GBGT1, RP11-574E24.3, LINC00674, CCDC196, OR7E12P, CCDC150P1, RSU1P3, RPS10P14, RRN3P2, AC092798.2, KRT18P7, KCNJ13, SERPINA15P, ENPP7P1, ENPP7P4, EEF1DP7, RPL13P6, RP11-433C9.3, AC092835.2, KRT18P60, RP11-506B6.7,
SMURF2P1, ST3GAL1P1, KCNC2, HMGN2P35, RP11-96L14.7, GHRL, ANOS2P, TIRAP, UPK1A, GPR79P, UBE2Q2P6, RP11-55J15.2, BMS1P22, RP11-885B4.2, RP11-403F21.4, PRSS51, DUXAP9, CH17-270A2.2, RP3-391O22.3, DDN, TMEM238L, RP11-697N18.3, RP1-37E16.12, RP11-613H2.1, RPL23AP53,
RP11-407P15.1, CD99P1, RP11-505K9.4, RP4-614O4.11, RP11-343C2.9, CATSPERZ, RPL23AP64, RP11-403I13.4, BMS1P17, SRP54-AS1, ADAM21, RAB40AL, CEP164P1, RPL23AP11, RP11-404P21.9, RNASE2, ADAM20P1, PFN1P3, AMZ1, OR52H2P, AGAP13P, CYP4A27P, NR2E3, SVIL2P, CSPG4P5,
AC130709.1, ZNF839, RP11-508N22.9, RP11-123K3.4, CYP4A26P, FAM3D, KRT18P12, RP3-454G6.2, RP11-145E5.5, LY6D, MRPL35P3, UGT2B7, CTD-2666L21.1, AC004381.8, SIGLEC22P, RP11-23J9.6, AC005779.2, GLUD1P2, RSU1P2, ZP3RP, APOA4, DEFB109B, SPINK7, GLYCAM1, RP11-343C2.7,
HSFY2, RP11-84A14.6, RP11-74C1.2, STRIP1, RP11-686G8.1, PFN1P4, RP11-403I13.9, UBE2L2, HNRNPA1P7, RP11-330M2.4, ANKRD18CP, RP11-1221G12.2, RP11-848P1.9, SLC39A12, PPP1R2P1, RP11-741G21.1, CTD-2207L17.1, RP3-465N24.5, TRGV1, C3orf85, ARSLP1, AC073464.7, TRIM31, CEACAM20, AF001550.9,
ACMSD, DASS-23B5.1, UGT2B17, FAM25A, RP13-210D15.9, CPLX3, CALML3, KRTAP5-2, AC000095.12, BMS1P7, RP11-15B24.3, HCG22, CLVS2, RP11-307N16.6, OR6F1, RP11-401E9.3, GRM5, RP11-236F9.2, DPPA2P4, ALPI, CDH9, TSPEAR, KCNK4, RP11-303G3.6, AF011889.5,
OR2A42, AC007389.1, LGALS9DP, NUS1P2, EEF1DP2, IFITM4P, OR51K1P, RPS21P4, CA7, CTC-295J13.3, PFN1P6, GLUD1P6, RFPL1, ANTXRLP1, RP11-81A22.5, VPS11, INHCAP, AP005242.1, HMGN2P38, CTD-2285G11.1, RP11-6B6.3, RP11-586K12.13, TDH, LDHAL6B, ZNF705A,
RP11-454P7.3, XX-FW81066F1.2, RIOX1, DDC, ZCCHC12, RP11-193F5.4, PARP4P3, RNASE7, SERTM2, RP11-157L3.6, RP13-210D15.4, RP11-392E22.5, AC129778.2, LCT, RP11-346M5.1, RP11-43F13.1, COX7BP2, AC055876.1, ACKR5, MISFA, RP11-474N8.9, LDC1P, MIPEPP3, SI, RP11-382B18.5,
MICE, DUXAP8, LA16C-60H5.7, TPTE2P5, RPL23AP2, RPL23AP18, CTD-2313N18.7, RP11-119J18.1, RNY4P13, TMEM191C, RP11-672F9.1, RP11-848G14.2, ACSM4, RP5-937E21.8, FSTL5, RPS10P28, CHRM1, SPDYE18, NBPF5P, HMGN2P27, RP11-77K12.5, AC093724.2, RPSAP41, RP11-1223D19.2, PTP4A1P6,
AC016582.2, WASHC2EP, H2BP2, FAM25BP, AC144568.4, RP11-104G3.2, MGAM2, RP11-157F24.1, EVX1, BP-2171C21.2, VMA12, CRNN, ENPP7P3, KDM8, RP11-402G3.5, DEFB109A, RP11-425L10.1, CPSF1P1, KCNQ2, RP11-206L10.8, CCDC192, PDXDC2P, PDE4DIPP4, AC025263.3, AC009120.3,
MT1X, BEND3P3, ZNRF2P2, CKS1BP7, AC006116.20, ANKRD62P1, SYT16, RP11-301M17.1, RP11-506K19.1, AC007272.3, RP11-353N4.5, UBXN8, AC007228.8, RP11-250H24.2, MRPL42P4, BRINP3, RP11-295P9.13, RP11-605P22.1, FAM91A3P, LMAN1L, YTHDF3, RP11-65N13.6, RP3-511B24.5, RP11-402G3.3
